Gene set: Rna Sequencin After Vitamin D
Species: Homo sapiens
Database: Enrichr library Enrichr Users Contributed Lists 2020
Set type: gene lists contributed by users
Resource: https://maayanlab.cloud/Enrichr

Genes (1658):
ZFP36L1, TBC1D22A, PRMT1, POLDIP3, DUSP23, CDC20, SFXN3, CNR2, PPP1R11, SPDYE4, MYL6, GMPPA, POMGNT1, LGALS1, VRK3, SARAF, GPR171, TUFM, PLSCR3, TPM2, PPP4C, CXCR3, PRKAG1, TIMP1, PSTPIP1,
XAB2, EMP3, PF4, SBNO2, SPRTN, NFYC, PPP1R2P1, GSTO1, RFXANK, DENND2D, SUMO1, KMT2E, CCT6A, TMEM258, TCIRG1, TNFAIP8, CDC42, SCIMP, MRPS26, VAMP2, CTSH, BCKDHA, NSFL1C, TMUB1, POLR2E,
NDUFB10, TKT, HDLBP, LILRB2, MAZ, HVCN1, RRP7BP, ELK3, SLC35C1, PHPT1, EWSR1, SF3B4, SIGLEC6, IL16, APH1A, RAB24, AP1G2, VPS28, FOXO1, PPCDC, POR, EIF4E, DAPP1, NR1H2, GPS1,
ACYP2, RRP7A, HSF1, CRIP1, USB1, ELOVL1, PPP1R10, CYC1, MBD6, RB1CC1, SEC13, RHOF, DCTN3, UFC1, RBM34, CHIC2, PSMB10, MADD, SPNS1, IFNGR1, PLEKHJ1, CFLAR, TNFRSF10B, TLR8, PEF1,
FBXL12, EXOSC3, CAPZB, PLD4, UBALD2, PDCD1, TOR1A, PSMA5, NONO, SYK, IK, THAP7, ABO, RBMX2, RSU1, CD9, PSMC1, NDUFA12, MAEA, KLRG1, SMIM1, RNASET2, CAD, HUS1, URGCP,
CBR1, NEU1, TUBA1B, APOLD1, ILK, FKBP1A, PREB, TMED4, GATA3, HSPA1A, MYL12A, EFCAB14, BANF1, PTBP1, RNASE2, RABIF, SERTAD1, MRPL52, SNRPC, MPHOSPH8, MRPL22, GNAS, MAPK1IP1L, CYBA, ZNF235,
TGIF1, SPON2, NUMB, GNAI2, GNAI3, RNF44, ARAP1, DGCR6L, CLEC4A, MIIP, S1PR1, NFAM1, PSMD3, ABHD14A, AP2M1, IST1, RELA, EAPP, STAT2, OSGEP, IER3IP1, ARHGAP17, DDX5, EXOG, PSME2,
MZT2B, PIGT, GSS, TMEM147, ALDH2, SUPT4H1, BRAT1, IFNGR2, EIF3K, IRF7, NDUFB4, POP4, HNRNPF, NSG1, PLD3, CALM1, DCXR, TINF2, DPF2, SNAPC5, RNF114, WAS, LY86, TMEM60, ETFB,
DDX56, HPSE, SMIM14, TTC38, B3GAT3, TP53I13, RNASEH2C, EHD1, S100A11, ORMDL1, THYN1, PSMA4, MEA1, BUD31, BID, PSMB1, THRAP3, YWHAE, SLC7A6, DENND1C, LILRA6, PPP1R18, EIF2S2, HBA1, WBP2,
CHKB, ENDOV, CD8A, CTSD, NFATC1, RNF130, ISG20L2, MRPL4, GLIPR2, CLASRP, PLEKHF1, ASGR2, MT1X, DYNLRB1, CEBPD, SEC61G, SSR3, TRPT1, SDR39U1, NAPA, TNFRSF10C, ANKZF1, ATF5, RNF141, SGTA,
EGLN2, MRPL51, SMIM20, CISD1, TMEM223, SFPQ, TMEM109, TMEM14A, PDK2, APOBEC3D, KLF7, AATF, TBC1D7, PTTG3P, LLPH, CPPED1, GPX4, IFITM2, MS4A6E, CEACAM4, XPNPEP1, RPP25L, COASY, RAP1BL, SERP1,
ALKBH4, CACYBP, ARHGAP31, HNRNPA1, CD160, RGS14, PLIN2, ACOT8, NDUFV2, SLC35H1, CDC26, NT5C, ITGB7, GSTT1, LGALS9C, MYO1F, REEP4, RAP1B, ZNF384, RBM42, XCL1, POLR2J, ADPGK, APOBEC3F, MAFB,
HMOX2, ARRB2, CRCP, SSNA1, POLR2C, NSRP1, DHTKD1, SIT1, RSRP1, FHIT, RAB11B, FKBP15, NINJ1, CD53, NCF4, HMGN3, PEX14, CMTM7, GNG5B, APBB1IP, HYLS1, ZNF414, STOM, HIGD2B, SPG21,
MAN2B1, HEXIM1, MRPL54, TUBB, IL10RA, RPL18, HM13, DPEP2, ZDHHC24, LRRC25, PIGO, AKR1C4, TMEM63A, LSM2, HSBP1, UBE2NL, RPS6KL1, SLC25A3, NDUFAF3, MRFAP1, CTSC, SF3B2, HACD4, SRF, CHI3L1,
TRIM21, ARHGDIA, PPP1R7, GAA, MMAB, TPRKB, HCK, POLR2J2, TRAF3IP3, LAG3, TAPBPL, ITPK1, PABPC3, RBPJ, NDUFA11, EIF6, GRM4, TMEM216, CLN3, MECOM, FUCA1, CYB5R3, HPN, SPATA2, S100A10,
SMAGP, SYNGR2, SDF4, SUMF2, CLEC4C, NDE1, DNAJC4, NAA38, PTPRE, CPSF7, LAPTM4A, LTBR, SERBP1, LEF1, ACTR1A, PSAP, SMDT1, CCDC159, FTSJ1, MICAL1, IMP4, LUC7L2, EIF5B, THOC7, MRPS7,
ARL6IP5, PRR13, FKBP2, UQCR10, UQCRC1, RASSF4, RNF166, TOB1, MT2A, IL6R, DDAH2, SIGLEC16, HS1BP3, AKR1C3, SERPINB6, SNRPB2, NDRG1, CASP1, LMAN2, RCSD1, RAB11A, HOPX, ZNF91, NDUFA3, OSBPL2,
RPL37A, DYRK1B, PDHA1, IER2, GSTK1, SDF2, UBE2A, CDCA7L, PXN, CD14, CCDC124, SCLT1, COQ9, GHITM, SLC67A1, PIAS3, AGPAT1, SAP30BP, STARD3, MRFAP1L1, CFDP1, PRAF2, KLHDC8B, GPR132, LILRB1,
MAN2B2, CTSA, AKR1C2, NLRP1, SPARC, PSMD4, ARRB1, PSMB5, KRTCAP3, LRRFIP1, POLR2G, RHBDF2, ADRM1, APRT, FCER1A, CIB1, DYNC1I2, PDCD5, GAPDH, ZC3H15, SIGLEC10, CD3G, RGS3, PET100, RPS19,
ADAR, GEMIN4, MGAT1, CD2BP2, TRPC4AP, ZBTB45, GSN, COTL1, CFP, ANXA1, CCT8, DUS2, SSR4, CD27, NDUFB6, TLE3, TICAM1, ITM2B, CXXC1, ELMO1, PDIA4, RARA, SLC46A3, SIKE1, IFT27,
DYNC1LI1, TOM1, IFI35, POU2F2, ADI1, RAN, SLC44A2, RNF31, B9D2, EIF3D, ANXA11, SULT1A1, GALM, APOBEC3B, BLVRA, ZNF107, RHBDD2, SYVN1, TMC4, ZMAT5, BTG1, ANAPC16, SERPINB1, GPR34, NDUFA13,
CAPN1, MGLL, HRH2, CERS2, SRP19, CAMTA1, IFI27, FKBP11, WBP4, KIF27, MDH2, COX5B, YIPF4, LYAR, LSM6, ARHGAP1, SMIM3, TRAPPC1, MRPL55, MRPL34, MAP7D1, SLC16A5, FLT3LG, CCNDBP1, HSPB1,
F11R, FCER1G, ZSWIM7, ADSL, UBASH3A, CEACAM3, RPS26P11, MLF2, NME2P1, MRPS11, MRPL41, NDUFS8, ATP6AP2, MYO1G, BATF, TNFRSF17, BLK, MDP1, PLAUR, CPVL, PSMD11, CD164, CRTC2, NRBP1, TMEM167A,
HLA-DQB2, HDAC1, PARK7, ABI3, TCL1A, ENY2, SPCS2, PSMC4, TMED10, PCTP, PPP1R2, PSMA6, MYL9, NCKIPSD, APMAP, CD40LG, DHCR7, MAP1LC3A, TYMP, MGST3, CAT, STAT3, ERGIC1, DDX18, MPG,
TMEM45B, PLP2, ZDHHC12, SIRT7, PSMD7, GORASP2, LSM10, ARPC1A, STYXL1, RPL27, DGCR2, TMC6, ATP6V0D1, CPQ, CD74, PPM1G, MVB12A, DERL1, BIN2, PRKCQ, TMEM107, PPP1CA, LDHB, SCO2, PF4V1,
KLRB1, BRD2, CHCHD5, PIK3R5, RANGRF, RAB18, S100A13, TSACC, HEXB, NDUFAB1, FAM162A, MRPL44, SDHD, MIS18A, CD63, SERPINA1, SLC25A5, SH2D2A, SCYL1, NABP1, EXOSC5, RAB37, TPD52L2, TPI1, MX2,
VASP, SLPI, ABT1, GZMM, RPS6KA1, ARFRP1, CHTF8, NSMCE1, KLHL22, SCAMP2, PSME3, CHMP2A, TPM3, GLOD4, RPN2, MRPS27, HSP90B2P, BCCIP, TMEM138, MRPS15, USE1, LST1, NIT2, EMG1, CALHM2,
TLR9, MVD, ALDH3B1, MRPL38, NDUFS2, NDUFB7, OS9, RPA2, PPIB, MEAF6, VEGFB, GPR108, IFI27L1, APH1B, CCNK, ARID5A, BCKDK, PRDX1, PLBD1, CDC37, LCP2, HEXA, IFI27L2, RRM2, ASF1B,
PSMA2, TCEA2, CD47, SNAI3, SUMO2, NEMF, SIRPG, PRDX3, ARRDC5, TMEM43, CTDNEP1, HLA-DQB1, SSH3, NCR3, ISG20, LYZ, MORF4L1, TSPO, TREML1, SP110, HYPK, DPY30, EDF1, THEMIS2, PAIP2,
LIMD2, SON, PPME1, CHMP4BP1, COX6B1, LCP1, PRCC, GDI1, FOXN3, KCNAB2, RER1, GPX7, CLPP, APLP2, ZNF208, PBDC1, ATG13, ERGIC3, FXYD5, ZNF24, ANXA7, TST, MID1IP1, INF2, MAP4K1,
MSN, HLA-DMB, PPP1R2B, TFAP4, PGK1, HLA-DRA, ITGA5, PNKD, SCAMP3, DNASE1, NPRL2, CDC50A, VMA22, FKBP1C, TCF25, MRPL27, TMEM91, SLC43A2, ATP6V1G1, PRRG4, RELL1, PEBP1, GPS2, RPL8, WRAP73,
TSTD1, RAB7A, EIF3M, MRPL17, OTUB1, COA5, B3GALT4, TMEM219, TRMT112, SNRNP25, COMT, HADHA, ARF5, ERP44, RNASE3, RNF185, GPN2, TM9SF1, FAM32A, IKBKG, XKR8, HLA-DRB3, GLMP, TMEM134, EIF5,
HSP90B1, ADGRE2, SATB1, CCDC174, GCHFR, FXN, EXOSC7, UQCRFS1, LAPTM5, RAD23A, TNFRSF1A, LSP1, CDIP1, SGCB, RP9, DNAJB9, NPC2, TNFRSF10D, SYNGR1, ADORA2A, APOBEC3H, VPS29, PSMD13, LIME1, MNT,
ARID3B, GGA3, ATP1A3, CHCHD7, KGD4, CD4, TXN2, ATP6V1F, NRM, PABPC1, CLIC1, UBALD1, MED20, CTSW, RAC2, SORBS3, TRIM13, CHTOP, PFN1, ZNF48, LYRM2, LAMP2, NDUFB9, SPATC1L, ARHGEF1,
SHISA5, PFKL, TMEM14EP, MZB1, NOL7, TPP1, NOL12, PDLIM1, SUSD3, AGTRAP, MRPL12, NDUFA7, MYD88, BLOC1S1, ZC3H3, ANKRD44, ZC3HC1, GNPTG, ACAA2, TYROBP, LAIR1, OSBPL8, CAPZA2, PPM1F, PRR14,
RNPS1, SHMT2, CYTH4, TCF4, CRIP3, TMSB10, AURKAIP1, PYCARD, SECTM1, TRIB2, TRAF7, LSM4, RABL2A, HEATR4, SNRNP27, RBCK1, RHOC, MFNG, SKAP1, PEX16, TMBIM4, SRPK1, NTPCR, LY6E, SCML4,
GMIP, PPP6C, OST4, HLA-DRB1, UBXN11, U2AF2, SERINC3, CDC42EP2, LAMTOR1, MRPL40, SURF4, STRADA, SPN, TREM1, TP53I11, IFITM3, RAB1B, PTK2B, CST3, DYNLT1, SCRN2, DNASE2, TRIM62, DEF6, SSH2,
NDUFA8, SPRYD3, CCR7, ZNF169, HK1, LAT2, CTSS, WBP1, PDHB, ZNF385A, NOP10, GON4L, CCL5, MED15, DRAP1, RAC1, PTGES3, ATP6V0E1, ABHD14B, ARF1, TMBIM1, PHF20, SRP14, DOCK8, ALG3,
HINT2, HLA-DRB5, LXN, MLX, ARSA, AKAP8, COX4I1, DDX28, PTPMT1, VKORC1, TSHZ2, FIBP, EIF4G2, SPACDR, CSNK1D, SMG9, CSTB, PTAFR, ZNF729, RHOG, TREML2, CSTA, CD44, NUDT5, RHOT2,
NDUFS3, TRAPPC2L, AHSA1, UBE2D1, OLFM2, TWF2, CYB561D2, CNOT2, MITD1, NFKBIA, MRPL23, BCAP31, BECN1, RABL2B, LGALS9B, ANPEP, POLD4, SLC31A2, MFF, LMF2, ERCC1, ASRGL1, MRPS14, CTDSP1, GPHN,
YY1AP1, LAMTOR2, MRPL10, CLIC3, ECHS1, NOP16, PSMA1, CWC15, PCBD1, PHKG2, SIGLEC11, HMGA1, ZNHIT1, CEACAM21, ANXA6, RABGAP1L, MIEN1, SULT1A3, TBXAS1, GPBAR1, SMAP1, CALM3, DDX50, IFNAR2, SF1,
SDHC, SLC25A45, PPP2R1A, PSMB8, PSENEN, EMC6, MRPL2, WWP2, SNX17, SH3BGRL3, MRPL20, MAPKAPK3, PSMC2, TMEM205, CST7, TIMM13, CWC25, AP2S1, APEX1, AAAS, PGAM4, RPP21, COX5A, NRGN, POLR2A,
SELL, VPS16, SREK1IP1, FCRL6, HAX1, NCSTN, VDAC3, SFT2D1, POLR2J3, DTX2, STEAP4, NAA20, GLRX, MRPS25, COMMD5, SLC35B2, RABAC1, COPS7B, SLC39A4, DGCR6, ELP5, ESYT1, RASAL3, LILRB5, CAPG,
RAB3A, ACTR3, TFIP11, PRTN3, CD3E, SMPD4, RHOA, PLOD1, ANAPC5, CTBS, S100A6, WIPF1, CDC123, SRRM1, HLA-DRB4, PGLS, ATP6AP1, FCMR, DAD1, MRPL9, SKAP2, CSRP1, DDX19A, RPL37AP8, RGS19,
SDHB, FCHO1, HADHB, AAK1, TBCC, FCN2, OXLD1, ARPC5, IFI30, GZMB, GALK1, TMEM71, BAG6, NDUFC1, CCDC167, PPCS, MOB3A, DHRS7, IDH3B, ZNF32, LCK, NECAP2, HSPA8, XPA, SH2D1B,
SDHAF2, OSCAR, TMEM161A, LPAR5, MBOAT7, EFTUD2, VCP, TMEM9, MSRB1, ARHGEF2, HERPUD1, SMARCC2, PARVG, DDRGK1, ADGRE5, PLEK, POMP, EPS15L1, CSF2RB, WASF2, SNRNP40, ULK4, PRSS23, IMPDH1, POLE3,
IRF8, CNBP, PRF1, PFDN1, ZFP36L2, SIPA1, CNPY3, PDCD6, PSMB3, SAT2, ACTB, TMEM59, SIRPB1, TPMT, PGRMC1, ANXA2, HBA2, RGL2, RAB5C, ATAT1, TSLIG1, PPP2R5B, C5AR1, SNRPD3, PPHLN1,
ASAH1, NRROS, CD7, PTGS1, POLR2I, APOBEC3G, GRPEL1, WDR54, VAPA, LDOC1, TESPA1, TUBB1, RNF7, CDKN1A, LGALS9, PHF1, XRCC6, ATXN10, PFDN2, COX17, GNG7, DCTN2, TBCB, IL10RB, SRA1,
CLEC12A, UQCRC2, PTPN6, TMEM230, PRELID1, MAX, TMEM50A, MYDGF, GSTP1, GNG2, ELMO3, DHPS, IGFLR1, UTP6, ATG9A, FERMT3, DDX39A, NDUFA10, COX8A, TIMM17B, PSMB9, SRRT, ALDOA, SEMA4A, FAM110A,
OAS1, WDR83OS, GMPR2, NARF, CD300LF, FAAP20, KRTCAP2, TMEM175, CHMP6, LBH, ARGLU1, LY9, CHST12, UQCRQ, CD300A, CLU, CD302, IRF2, MTERF1, RBM18, PUF60, ENO1, AAR2, COMMD9, JARID2,
COMMD7, UBL5, MXD1, NDUFB8, PSMA7, SRP72, ICAM2, DNAJC17, IKZF1, PSMD9, SCAND1, PKM, LIPA, ALOX5, PADI4, SMIM7, ITGB1BP1, UBE2I, PSD4, UBE2L5, PTTG1IP, UBE2L3, LEPROTL1, PSME1, GZMH,
ROMO1, CAMKK2, UPF2, YPEL5, PKN1, STX5, CAP1, TAGAP, ALG12, DROSHA, RBM4, UNC119, GTF3C6, TMX1, ATOX1, POLR1E, ANXA4, GZMK, CUTA, ZNF593, PTTG1, COA6, DPP7, RPS26, COPZ1,
ARF3, ETHE1, CDK2AP2, ARL11, RAB3D, CUEDC2, GABARAP, USP39, FDFT1, BLCAP, MRPL11, EHMT1, SNRNP35, EXOC7, ACY1, SP2, RAB29, HMOX1, SF3B5, DECR1, NDEL1, RPS6KB2, PGAM1, LAT, GAB3,
PIGBOS1, CCDC97, PYCR2, ANXA5, TUBA4A, MRPL16, AKR1C1, ZNF827, PABPC1L, NME2, HMGN2, NMRAL1, TMEM208, SCNM1, SERPING1, TGFB1, TMEM14DP, FGL2, UCP2, LAMTOR4, EIF4EBP1, MYL12B, ATG4B, PAFAH1B3, AKR1A1,
PPOX, PIH1D1, DERPC, SEC61B, CANT1, CDC42EP1, CAPN2, SNRPB, TMEM120A, MZT1, SLC39A3, ARF4, ARHGDIB, LSM12, CIRSR, CFL1, DNAJC15, ECE2, AGA, SPIB, ARHGAP9, RPS2, SRI, SZRD1, TPST1,
HCFC1R1, PSMD14, DDA1, RNH1, TNFSF13, TMED5, DBNL, LILRA1, HGF, COPG1, AOAH, TMEM14C, RASGRP4, AKR1B1, TAF12, FCN1, POLR2L, MRPL57, AIP, MS4A6A, DHX34, PRAM1, WLS, ADAM8, PNOC,
DGUOK, CHERP, TSPAN14, EIF4G1, VPS37B, RUSC1, ITPA, TMEM14B, STAT6, M6PR, CCND3, TAF1C, MAPRE2, LTA4H, VIM, GTF3C5, ZFAND6, SPI1, MRPL14, SREBF2, LRPAP1, CCR3, KDELR1, CD6, PPP6R1,
SF3A2, QDPR, IL2RG, INO80C, SYNRG, MPC1, SF3A1, DCAKD, TEX264, TEN1, PPP1R14A, EMC4, PKN2, CCT5, NR1D1, EIF4E2, HNRNPA1L3, MZT2A, ORC4, DERL3, TMEM179B, FGD3, DPM3, CD5, HLA-DMA,
NUTF2, ZFP36, HIGD2A, B2M, AMPD2, VAMP8, RANBP3, DLGAP4, TSEN34, KLF6, ZNF655, NRDE2, SURF1, NDUFS7, LDHA, DUSP6, COA4, PPT1, JAK3, PRKAB1, AKT1S1, IL17RA, SQSTM1, CDA, CMC1,
CD82, SELPLG, RNF167, GRN, ANGPT2, TMEM106C, RNF181, TMEM127, NME1-NME2, RAB1C, SNRPA, MMP25, SULT1A4, SIRT2, SNX5, PSMB6, EPHX2, CDS2, PDLIM5, SLA, S100A4, FBXO25, TAPBP, SNX4, GRSF1,
MDH1, DIABLO, DAZAP2, CD68, UQCC3, RAB14, PLAGL1, ACTG1, MRPS34, IP6K2, NAIP, RAB8A, VDR, FCGRT, EID1, SLC43A3, SUPT5H, REEP5, YIF1B, GPI, DUSP3, ZNF706, UQCRFS1P1, CDC25B, COA3,
ATP6V1E1, LAIR2, DHRS1, MAP3K7CL, CHMP4B, FES, SH3BP2, MRPS2, UBA7, MX1, SEC62, SHC1, PTTG2, R3HCC1, CDC42SE1, CNOT3, POLR2F, KXD1, FDPS, DLD, SLC25A38, UNC13D, CCAR2, CX3CR1, COMMD4,
MRPL53, NDUFA9, MFSD1, CAMTA2, CRLF3, MPV17, CORO1A, TMBIM6, RPA3, SNAP29, EMD, GPSM3, ZNF99, PIGF, CCDC59, STT3A, N4BP2L2, APC, STK10, TNFRSF1B, INPP5D, ABHD4, TBC1D10C, SIRT6, CD37,
SOX4, SULT1A2, MRPL37, DYNLL1, TNFRSF10A, ARHGEF3, MTHFS, SSR2, EIF3H, EEFSEC, RPL19, CSF1R, LILRA2, ZNF592, FBXO44, SH3BGRL, PARL, MRPL43, MGRN1, RPN1, PPID, MYADM, KLF2, PIGQ, XCL2,
RPS4X, DSTN, HNRNPA1L2, NDUFA2, ANXA2P2, ALDH1A1, CISD3, DNAJC8, USP4, ZYX, HSH2D, MRPS12, MICU1, FANCD2, SIGIRR, LILRA4, WDR1, TRAP1, PDLIM2, CD33, TECR, UBE2N, SPOP, TCF7, SLA2,
OSTF1, IDH3G, NSDHL, EVL, ANAPC11, NUDC, ATP6V1B2, SEC11A, PLIN3, PRCP, COPE, PSMD2, P4HB, ISCU, DEDD2, HCST, TAGLN2, DTD1, ARHGAP25, URM1, SH3BP1, OVCA2, LILRA3, GTF2H5, MRPL49,
DDX39B, SDF2L1, GNG5, MED19, CSF3R, CNN2, ID2, OAZ2
